microRNA set: telomerase inhibitor activity (GO:0010521)
Species: Homo sapiens
Database: miEAA, GO Annotations indirect mature

microRNAs (57):
- hsa-miR-1277-5p
- hsa-miR-134-5p
- hsa-miR-1468-3p
- hsa-miR-190a-3p
- hsa-miR-192-5p
- hsa-miR-19a-3p
- hsa-miR-19b-3p
- hsa-miR-208a-5p
- hsa-miR-208b-5p
- hsa-miR-223-5p
- hsa-miR-2276-5p
- hsa-miR-3118
- hsa-miR-3149
- hsa-miR-3164
- hsa-miR-329-3p
- hsa-miR-331-3p
- hsa-miR-33a-3p
- hsa-miR-362-3p
- hsa-miR-3941
- hsa-miR-410-3p
- hsa-miR-4263
- hsa-miR-4279
- hsa-miR-4427
- hsa-miR-4499
- hsa-miR-4501
- hsa-miR-455-5p
- hsa-miR-4659a-3p
- hsa-miR-4659b-3p
- hsa-miR-4762-5p
- hsa-miR-4999-3p
- hsa-miR-5011-5p
- hsa-miR-511-3p
- hsa-miR-548aj-5p
- hsa-miR-548aw
- hsa-miR-548e-5p
- hsa-miR-548f-5p
- hsa-miR-548g-5p
- hsa-miR-548x-5p
- hsa-miR-5589-3p
- hsa-miR-5683
- hsa-miR-580-3p
- hsa-miR-603
- hsa-miR-642a-3p
- hsa-miR-642a-5p
- hsa-miR-642b-3p
- hsa-miR-6820-3p
- hsa-miR-6835-3p
- hsa-miR-6845-3p
- hsa-miR-6867-5p
- hsa-miR-6875-3p
- hsa-miR-6881-3p
- hsa-miR-6892-3p
- hsa-miR-8066
- hsa-miR-8068
- hsa-miR-8485
- hsa-miR-873-3p
- hsa-miR-877-3p
